endochondral ossification
Sus scrofa, Gene Ontology annotations

Replacement ossification wherein bone tissue replaces cartilage.

Identifier: GO:0001958
Parent terms: is a replacement ossification; part of endochondral bone morphogenesis
Aspect: biological process
Evidence codes: IBA biological aspect of ancestor; IEA electronic annotation; ISS sequence or structural similarity

Genes annotated directly (3):
- LOC102158609 (phosphoethanolamine/phosphocholine phosphatase): involved in, IBA
- MEF2C (myocyte enhancer factor 2C): involved in, ISS
- PHOSPHO1 (phosphoethanolamine/phosphocholine phosphatase 1): involved in, IBA

Genes annotated directly: involved in, IEA (5):
- DLX5 (distal-less homeobox 5)
- FOXC1 (forkhead box C1)
- INPPL1 (inositol polyphosphate phosphatase like 1)
- MMP13 (matrix metallopeptidase 13)
- NPR2 (natriuretic peptide receptor 2)
